# Elevated expression in testis (tissue) (part 2 of 3)

Organism: Homo sapiens
Source: Human Protein Atlas

Genes, continued:
- FAM135B: (group enriched, 3.6 nTPM)
- FAM153A (family with sequence similarity 153 member A): (tissue enriched, 26.6 nTPM)
- FAM163A: (tissue enhanced, 12.5 nTPM)
- FAM170A: (tissue enriched, 13.4 nTPM)
- FAM170B: (tissue enriched, 6.1 nTPM)
- FAM178B: (group enriched, 7.8 nTPM)
- FAM181A (family with sequence similarity 181 member A): (group enriched, 32.1 nTPM)
- FAM186A: (tissue enriched, 14.2 nTPM)
- FAM186B: (tissue enriched, 44.3 nTPM)
- FAM187B: (tissue enriched, 65.2 nTPM)
- FAM194C: (tissue enriched, 6.2 nTPM)
- FAM209A: (tissue enriched, 150.9 nTPM)
- FAM209B: (tissue enriched, 108.0 nTPM)
- FAM216A: (group enriched, 55.5 nTPM)
- FAM217A: (tissue enriched, 13.9 nTPM)
- FAM220A: (tissue enhanced, 72.9 nTPM)
- FAM221B: (group enriched, 8.3 nTPM)
- FAM227A: (tissue enhanced, 4.7 nTPM)
- FAM228A: (tissue enriched, 33.8 nTPM)
- FAM229A: (tissue enriched, 86.7 nTPM)
- FAM229B: (tissue enriched, 427.8 nTPM)
- FAM236A: (tissue enriched, 144.8 nTPM)
- FAM236B: (tissue enriched, 96.8 nTPM)
- FAM236C: (tissue enriched, 2.3 nTPM)
- FAM236D: (tissue enriched, 2.3 nTPM)
- FAM246C (family with sequence similarity 246 member C (gene/pseudogene)): (tissue enhanced, 1.0 nTPM)
- FAM24A: (tissue enriched, 16.5 nTPM)
- FAM47A: (tissue enriched, 2.7 nTPM)
- FAM47B: (tissue enriched, 8.8 nTPM)
- FAM47C: (tissue enriched, 2.7 nTPM)
- FAM53A: (tissue enhanced, 12.9 nTPM)
- FAM78A: (tissue enhanced, 30.0 nTPM)
- FAM81B: (group enriched, 78.7 nTPM)
- FAM9A: (tissue enriched, 4.1 nTPM)
- FAM9B: (tissue enhanced, 5.9 nTPM)
- FANCA: (tissue enhanced, 21.0 nTPM)
- FANCD2OS: (tissue enriched, 58.0 nTPM)
- FANCI: (tissue enhanced, 29.9 nTPM)
- FANCM: (tissue enhanced, 6.5 nTPM)
- FANK1: (tissue enhanced, 56.5 nTPM)
- FATE1: (tissue enriched, 232.5 nTPM)
- FBF1: (tissue enhanced, 29.7 nTPM)
- FBXL13: (tissue enhanced, 3.7 nTPM)
- FBXO15: (tissue enhanced, 7.2 nTPM)
- FBXO24: (tissue enriched, 77.1 nTPM)
- FBXO25: (tissue enhanced, 91.6 nTPM)
- FBXO39: (tissue enriched, 28.5 nTPM)
- FBXO43: (tissue enriched, 3.0 nTPM)
- FBXO47: (tissue enriched, 3.6 nTPM)
- FBXW10: (tissue enriched, 9.1 nTPM)
- FBXW10B: (tissue enhanced, 11.6 nTPM)
- FBXW5: (tissue enhanced, 219.8 nTPM)
- FER1L5: (tissue enhanced, 4.0 nTPM)
- FEZF1: (tissue enhanced, 4.2 nTPM)
- FHAD1: (tissue enhanced, 12.5 nTPM)
- FIBCD1: (group enriched, 6.4 nTPM)
- FIMP1: (group enriched, 15.1 nTPM)
- FKBP6: (tissue enriched, 53.0 nTPM)
- FLACC1: (tissue enhanced, 16.0 nTPM)
- FMR1NB: (tissue enriched, 56.7 nTPM)
- FNDC11: (tissue enriched, 106.2 nTPM)
- FNDC7: (tissue enhanced, 1.0 nTPM)
- FNDC8 (fibronectin type III domain containing 8): (tissue enriched, 86.3 nTPM)
- FOXD4L1: (tissue enhanced, 1.1 nTPM)
- FOXL3: (tissue enriched, 2.6 nTPM)
- FOXM1: (tissue enhanced, 20.0 nTPM)
- FOXN4: (tissue enriched, 10.9 nTPM)
- FOXR1: (tissue enriched, 4.1 nTPM)
- FOXR2: (tissue enriched, 1.2 nTPM)
- FREY1: (tissue enriched, 54.9 nTPM)
- FRMD1: (tissue enhanced, 5.4 nTPM)
- FSCB (fibrous sheath CABYR binding protein): (tissue enriched, 28.7 nTPM)
- FSCN3: (tissue enriched, 95.7 nTPM)
- FSHR: (group enriched, 2.1 nTPM)
- FSIP1: (group enriched, 6.8 nTPM)
- FSIP2: (group enriched, 5.0 nTPM)
- FTHL17: (tissue enriched, 3.8 nTPM)
- FTMT: (tissue enriched, 48.6 nTPM)
- FUZ: (tissue enhanced, 76.2 nTPM)
- FZD9: (tissue enhanced, 4.4 nTPM)
- G2E3: (tissue enhanced, 39.5 nTPM)
- GAB4: (tissue enriched, 1.9 nTPM)
- GABRG3: (tissue enhanced, 8.6 nTPM)
- GAGE1: (tissue enhanced, 1.7 nTPM)
- GAGE10: (tissue enhanced, 1.5 nTPM)
- GAGE12B: (tissue enriched, 132.5 nTPM); (group enriched, 52.4 nTPM)
- GAGE12C: (tissue enriched, 22.1 nTPM)
- GAGE12D: (tissue enriched, 22.1 nTPM)
- GAGE12E: (tissue enriched, 13.7 nTPM)
- GAGE12F: (tissue enriched, 99.5 nTPM)
- GAGE12G: (tissue enriched, 57.9 nTPM)
- GAGE12H: (tissue enriched, 23.2 nTPM)
- GAGE12J: (tissue enriched, 21.6 nTPM)
- GAGE13: (tissue enriched, 51.8 nTPM)
- GAGE2A: (tissue enriched, 89.2 nTPM)
- GALNT8: (group enriched, 10.4 nTPM)
- GALNTL5: (tissue enriched, 10.5 nTPM)
- GALNTL6: (tissue enhanced, 2.3 nTPM)
- GAPDHS: (tissue enriched, 261.4 nTPM)
- GARIN1A: (tissue enhanced, 5.7 nTPM)
- GARIN1B: (tissue enriched, 88.5 nTPM)
- GARIN2: (tissue enriched, 22.4 nTPM)
- GARIN3: (tissue enriched, 29.8 nTPM)
- GARIN4: (tissue enriched, 74.6 nTPM)
- GARIN5A: (tissue enriched, 68.4 nTPM)
- GARIN5B: (tissue enriched, 26.3 nTPM)
- GARIN6 (golgi associated RAB2 interactor family member 6): (tissue enriched, 31.7 nTPM)
- GATA5: (tissue enhanced, 11.3 nTPM)
- GBX1: (group enriched, 7.6 nTPM)
- GCNA: (tissue enhanced, 10.3 nTPM)
- GDF9: (tissue enhanced, 6.6 nTPM)
- GDPD4: (tissue enhanced, 3.6 nTPM)
- GFRA2: (tissue enhanced, 9.0 nTPM)
- GFY (golgi associated olfactory signaling regulator): (tissue enhanced, 1.3 nTPM)
- GGA1: (tissue enhanced, 176.9 nTPM)
- GGN: (tissue enriched, 90.1 nTPM)
- GGTLC1: (group enriched, 17.3 nTPM)
- GGTLC2 (gamma-glutamyltransferase light chain 2): (tissue enriched, 35.1 nTPM)
- GID4: (tissue enhanced, 67.5 nTPM)
- GINS1: (tissue enhanced, 8.3 nTPM)
- GJA8: (tissue enriched, 5.5 nTPM)
- GK2: (tissue enriched, 83.7 nTPM)
- GK3: (tissue enriched, 12.3 nTPM)
- GKAP1: (group enriched, 187.3 nTPM)
- GLB1L: (tissue enhanced, 48.9 nTPM)
- GLIPR1L1: (tissue enriched, 28.9 nTPM)
- GLIPR1L2: (tissue enriched, 43.6 nTPM)
- GLT6D1: (tissue enriched, 4.4 nTPM)
- GLUD2: (group enriched, 14.8 nTPM)
- GMCL2: (tissue enriched, 17.9 nTPM)
- GMPS: (tissue enhanced, 93.8 nTPM)
- GNG2: (tissue enhanced, 107.0 nTPM)
- GOLGA6A: (tissue enriched, 12.2 nTPM)
- GOLGA6B: (group enriched, 6.1 nTPM)
- GOLGA6C: (group enriched, 11.5 nTPM)
- GOLGA6D (golgin A6 family member D): (tissue enriched, 6.2 nTPM)
- GOLGA6L1: (tissue enriched, 12.8 nTPM)
- GOLGA6L10: (tissue enhanced, 9.2 nTPM)
- GOLGA6L2: (tissue enriched, 46.8 nTPM)
- GOLGA6L22: (tissue enriched, 9.4 nTPM)
- GOLGA6L6: (tissue enriched, 4.8 nTPM)
- GOLGA6L7: (tissue enriched, 26.2 nTPM)
- GOLGA8G: (tissue enriched, 3.2 nTPM)
- GOLGA8H: (tissue enhanced, 4.7 nTPM)
- GOLGA8J: (tissue enhanced, 3.8 nTPM)
- GOLGA8K (golgin A8 family member K): (tissue enhanced, 4.9 nTPM)
- GOLGA8S (golgin A8 family member S): (tissue enriched, 3.2 nTPM)
- GOLGA8T: (tissue enhanced, 5.5 nTPM)
- GOT1L1 (glutamic-oxaloacetic transaminase 1 like 1): (tissue enriched, 13.3 nTPM)
- GP6: (tissue enhanced, 2.5 nTPM)
- GPC2: (tissue enhanced, 11.4 nTPM)
- GPC5: (tissue enhanced, 5.7 nTPM)
- GPR137: (tissue enhanced, 188.9 nTPM)
- GPR156: (tissue enhanced, 2.5 nTPM)
- GPR18: (group enriched, 12.2 nTPM)
- GPR19: (tissue enhanced, 3.7 nTPM)
- GPR55: (tissue enhanced, 4.4 nTPM)
- GRID2: (group enriched, 31.7 nTPM)
- GRIK5: (tissue enhanced, 31.4 nTPM)
- GRK4: (tissue enhanced, 39.6 nTPM)
- GSC2: (group enriched, 3.5 nTPM)
- GSG1: (tissue enriched, 406.3 nTPM)
- GSTO2: (tissue enhanced, 19.4 nTPM)
- GSTT4: (tissue enriched, 3.6 nTPM)
- GTF2A1L: (tissue enriched, 56.1 nTPM)
- GTSE1: (tissue enhanced, 7.1 nTPM)
- GTSF1: (tissue enriched, 173.7 nTPM)
- GTSF1L (gametocyte specific factor 1 like): (tissue enriched, 210.9 nTPM)
- H1-6: (tissue enriched, 1.0 nTPM)
- H1-7: (tissue enriched, 207.9 nTPM)
- H1-8: (tissue enriched, 7.0 nTPM)
- H2AB1: (tissue enriched, 10.6 nTPM)
- H2AB2 (H2A.B variant histone 2): (tissue enriched, 7.5 nTPM)
- H2AB3: (tissue enriched, 24.1 nTPM)
- H2AC1: (tissue enriched, 5.4 nTPM)
- H2AC11 (H2A clustered histone 11): (tissue enhanced, 5.5 nTPM)
- H2AJ (H2A.J histone): (tissue enhanced, 541.3 nTPM)
- H2AL1Q: (tissue enriched, 7.4 nTPM)
- H2AL3: (tissue enriched, 4.2 nTPM)
- H2AP: (tissue enriched, 44.9 nTPM)
- H2BC1: (tissue enriched, 5.8 nTPM)
- H2BC11: (tissue enhanced, 30.2 nTPM)
- H2BC3: (tissue enhanced, 1.2 nTPM)
- H2BW2: (tissue enhanced, 2.6 nTPM)
- H3-4: (tissue enriched, 3.3 nTPM)
- H3-5 (H3.5 histone): (tissue enriched, 19.8 nTPM)
- H3C1: (group enriched, 3.3 nTPM)
- HAPSTR2: (group enriched, 2.3 nTPM)
- HARBI1: (tissue enhanced, 11.3 nTPM)
- HASPIN: (tissue enhanced, 6.8 nTPM)
- HBZ: (group enriched, 13.9 nTPM)
- HCN4: (group enriched, 7.0 nTPM)
- HDAC11: (tissue enhanced, 80.4 nTPM)
- HDGFL1 (HDGF like 1): (tissue enriched, 87.5 nTPM)
- HDIP1: (tissue enhanced, 17.2 nTPM)
- HEATR4: (tissue enhanced, 10.7 nTPM)
- HEATR9: (tissue enriched, 9.5 nTPM)
- HENMT1: (tissue enhanced, 67.3 nTPM)
- HERC5: (tissue enhanced, 54.1 nTPM)
- HEXIM2: (tissue enhanced, 32.3 nTPM)
- HFM1: (tissue enhanced, 12.9 nTPM)
- HHIPL2: (tissue enhanced, 4.5 nTPM)
- HIGD2B: (tissue enriched, 3.4 nTPM)
- HIPK4: (group enriched, 17.2 nTPM)
- HMGA2: (tissue enhanced, 3.6 nTPM)
- HMGB4: (tissue enriched, 556.6 nTPM)
- HMGN5: (tissue enhanced, 100.2 nTPM)
- HMHB1: (tissue enhanced, 1.3 nTPM)
- HMMR: (tissue enhanced, 25.7 nTPM)
- HMX1: (group enriched, 1.2 nTPM)
- HORMAD1 (HORMA domain containing 1): (tissue enriched, 110.1 nTPM)
- HORMAD2: (tissue enriched, 21.3 nTPM)
- HROB: (tissue enhanced, 10.7 nTPM)
- HSD17B3: (tissue enhanced, 34.4 nTPM)
- HSF2BP: (tissue enriched, 22.8 nTPM)
- HSF5: (tissue enriched, 45.6 nTPM)
- HSFX1: (tissue enhanced, 6.0 nTPM)
- HSFX2: (tissue enhanced, 5.1 nTPM)
- HSFX3: (tissue enriched, 13.1 nTPM)
- HSFX4: (tissue enriched, 15.1 nTPM)
- HSFY1: (tissue enriched, 13.8 nTPM)
- HSFY2: (tissue enriched, 19.7 nTPM)
- HSPA1L: (tissue enriched, 54.8 nTPM)
- HSPA4L: (tissue enriched, 101.7 nTPM)
- HSPB9: (tissue enriched, 65.5 nTPM)
- HTR7: (group enriched, 8.2 nTPM)
- HUS1B: (tissue enhanced, 2.0 nTPM)
- HYLS1: (tissue enhanced, 24.8 nTPM)
- IFI27L1: (tissue enhanced, 98.2 nTPM)
- IFT122: (tissue enhanced, 44.2 nTPM)
- IFT88: (tissue enhanced, 65.5 nTPM)
- IGBP1C: (tissue enriched, 8.3 nTPM)
- IGF2BP1: (group enriched, 4.5 nTPM)
- IGHJ6: (group enriched, 142.1 nTPM)
- IGLL1: (group enriched, 24.2 nTPM)
- IGSF11: (tissue enhanced, 33.4 nTPM)
- IHO1: (tissue enriched, 24.1 nTPM)
- IL13: (tissue enriched, 23.3 nTPM)
- IL13RA2: (tissue enhanced, 28.0 nTPM)
- IL1A: (tissue enhanced, 9.7 nTPM)
- IL23R: (tissue enhanced, 1.1 nTPM)
- IL31RA: (tissue enhanced, 1.5 nTPM)
- IL4I1: (group enriched, 27.5 nTPM)
- IL5 (interleukin 5): (tissue enriched, 4.8 nTPM)
- ILDR2 (immunoglobulin like domain containing receptor 2): (tissue enhanced, 8.2 nTPM)
- INCA1: (tissue enriched, 46.1 nTPM)
- INHA: (group enriched, 101.4 nTPM)
- INSL3: (group enriched, 382.6 nTPM)
- INSL6: (group enriched, 14.5 nTPM)
- INSRR: (tissue enhanced, 1.9 nTPM)
- IPO4: (tissue enhanced, 55.2 nTPM)
- IPO5: (tissue enhanced, 196.2 nTPM)
- IQCC: (tissue enhanced, 8.6 nTPM)
- IQCF1: (tissue enriched, 65.1 nTPM)
- IQCF2 (IQ motif containing F2): (tissue enriched, 15.5 nTPM)
- IQCF3: (tissue enriched, 101.9 nTPM)
- IQCF5: (tissue enriched, 95.6 nTPM)
- IQCF6: (tissue enriched, 23.8 nTPM)
- IQCH: (tissue enhanced, 10.8 nTPM)
- IQCM: (tissue enriched, 4.3 nTPM)
- IQCN: (tissue enriched, 30.1 nTPM)
- IQUB: (tissue enriched, 31.3 nTPM)
- IRGC: (tissue enriched, 148.6 nTPM)
- ISG20L2 (interferon stimulated exonuclease gene 20 like 2): (tissue enhanced, 58.8 nTPM)
- ISLR2: (group enriched, 12.3 nTPM)
- ISYNA1: (tissue enhanced, 219.6 nTPM)
- ITPRIPL1: (tissue enhanced, 26.1 nTPM)
- IZUMO1: (tissue enriched, 17.5 nTPM)
- IZUMO2: (tissue enriched, 54.6 nTPM)
- IZUMO3: (tissue enriched, 12.9 nTPM)
- IZUMO4 (IZUMO family member 4): (tissue enriched, 430.4 nTPM)
- JHY: (tissue enhanced, 33.4 nTPM)
- JPT1: (tissue enhanced, 394.7 nTPM)
- KASH5: (tissue enriched, 52.2 nTPM)
- KATNAL2: (tissue enhanced, 12.2 nTPM)
- KCNK13: (tissue enhanced, 9.5 nTPM)
- KCNU1: (tissue enriched, 6.5 nTPM)
- KCTD13: (tissue enhanced, 61.7 nTPM)
- KCTD19: (tissue enriched, 31.3 nTPM)
- KDM4D: (tissue enriched, 31.1 nTPM)
- KDM5B: (tissue enhanced, 34.5 nTPM)
- KEL: (group enriched, 36.6 nTPM)
- KHDC1L: (group enriched, 5.0 nTPM)
- KHDC3L: (tissue enhanced, 1.0 nTPM)
- KHDRBS3: (tissue enhanced, 147.1 nTPM)
- KIAA1210: (group enriched, 30.6 nTPM)
- KIF15: (group enriched, 6.8 nTPM)
- KIF17: (tissue enriched, 21.0 nTPM)
- KIF18A: (group enriched, 12.8 nTPM)
- KIF20A: (tissue enhanced, 10.9 nTPM)
- KIF24: (tissue enhanced, 10.5 nTPM)
- KIF27: (tissue enhanced, 24.5 nTPM)
- KIF2B: (tissue enriched, 70.5 nTPM)
- KIF2C: (group enriched, 72.6 nTPM)
- KIF4B: (tissue enriched, 3.3 nTPM)
- KIF6: (tissue enhanced, 4.9 nTPM)
- KIF9 (kinesin family member 9): (tissue enhanced, 60.4 nTPM)
- KLF17 (KLF transcription factor 17): (tissue enriched, 8.0 nTPM)
- KLHDC9 (kelch domain containing 9): (tissue enhanced, 24.6 nTPM)
- KLHL10: (tissue enriched, 55.3 nTPM)
- KLHL35: (tissue enhanced, 9.0 nTPM)
- KLK15: (tissue enhanced, 1.1 nTPM)
- KNL1: (group enriched, 15.8 nTPM)
- KNSTRN: (tissue enhanced, 59.0 nTPM)
- KPNA2: (tissue enhanced, 195.6 nTPM)
- KPNA5: (tissue enhanced, 39.2 nTPM)
- KRABD1: (tissue enriched, 191.9 nTPM)
- KRT72: (group enriched, 22.9 nTPM)
- KRTAP20-4: (tissue enriched, 1.9 nTPM)
- KRTAP21-2: (group enriched, 1.5 nTPM)
- KRTAP5-7: (tissue enhanced, 1.8 nTPM)
- KRTAP5-9: (tissue enhanced, 3.0 nTPM)
- L1TD1: (group enriched, 5.4 nTPM)
- LAMA1: (tissue enhanced, 5.5 nTPM)
- LBHD2: (tissue enhanced, 3.0 nTPM)
- LCA5L: (tissue enriched, 103.2 nTPM)
- LCNL1: (tissue enhanced, 1.6 nTPM)
- LDHAL6A: (tissue enriched, 8.6 nTPM)
- LDHAL6B: (tissue enriched, 38.0 nTPM)
- LDHC: (tissue enriched, 247.8 nTPM)
- LEKR1: (tissue enhanced, 12.1 nTPM)
- LELP1: (tissue enriched, 1035.1 nTPM)
- LEMD1: (group enriched, 52.5 nTPM)
- LETM2: (tissue enhanced, 22.2 nTPM)
- LHCGR: (tissue enhanced, 2.1 nTPM)
- LIAT1: (tissue enriched, 55.1 nTPM)
- LIN28A: (tissue enriched, 4.9 nTPM)
- LINC02203 (long independently transcribed non-coding RNA 2203): (tissue enriched, 5.5 nTPM)
- LIPJ: (tissue enriched, 6.5 nTPM)
- LIPT2: (tissue enhanced, 10.9 nTPM)
- LITAFD: (tissue enriched, 6.8 nTPM)
- LKAAEAR1: (tissue enriched, 29.1 nTPM)
- LMNTD1: (group enriched, 14.1 nTPM)
- LMNTD2: (tissue enhanced, 27.2 nTPM)
- LNP1: (tissue enhanced, 27.1 nTPM)
- LOC100288966: (tissue enriched, 3.2 nTPM)
- LOC122394732: (tissue enriched, 5.7 nTPM)
- LOC647264 (keratin-associated protein 21-1): (group enriched, 1.0 nTPM)
- LOC730098: (tissue enhanced, 280.6 nTPM)
- LOXHD1: (tissue enhanced, 21.5 nTPM)
- LRGUK: (tissue enhanced, 4.8 nTPM)
- LRP8: (tissue enhanced, 22.5 nTPM)
- LRR1 (leucine rich repeat protein 1): (tissue enhanced, 27.2 nTPM)
- LRRC18 (leucine rich repeat containing 18): (group enriched, 12.8 nTPM)
- LRRC27: (tissue enriched, 72.0 nTPM)
- LRRC34: (tissue enhanced, 11.9 nTPM)
- LRRC36: (tissue enriched, 33.0 nTPM)
- LRRC37A: (tissue enhanced, 11.8 nTPM)
- LRRC37A2: (tissue enriched, 6.5 nTPM)
- LRRC37A3: (tissue enhanced, 27.9 nTPM)
- LRRC3B: (tissue enhanced, 6.7 nTPM)
- LRRC46: (tissue enhanced, 49.1 nTPM)
- LRRC51: (tissue enhanced, 93.1 nTPM)
- LRRC52: (tissue enriched, 15.6 nTPM)
- LRRC56: (tissue enhanced, 21.3 nTPM)
- LRRC63: (tissue enhanced, 3.2 nTPM)
- LRRC69: (tissue enhanced, 2.7 nTPM)
- LRRC71: (group enriched, 23.6 nTPM)
- LRRC72: (tissue enriched, 2.4 nTPM)
- LRRC73: (group enriched, 42.3 nTPM)
- LRRC74A: (tissue enriched, 6.2 nTPM)
- LRRC74B: (tissue enhanced, 1.2 nTPM)
- LRRC9: (group enriched, 5.4 nTPM)
- LRRCC1: (tissue enhanced, 31.3 nTPM)
- LRRD1: (tissue enriched, 13.8 nTPM)
- LRRIQ1: (tissue enhanced, 14.5 nTPM)
- LRRIQ3: (tissue enriched, 19.1 nTPM)
- LRRIQ4: (tissue enriched, 2.5 nTPM)
- LRTM3: (tissue enriched, 8.4 nTPM)
- LRTOMT: (group enriched, 8.5 nTPM)
- LRWD1: (tissue enriched, 272.4 nTPM)
- LTA: (group enriched, 4.1 nTPM)
- LUZP4: (tissue enriched, 7.6 nTPM)
- LY6G6F-LY6G6D: (tissue enriched, 2.5 nTPM)
- LY6K: (tissue enhanced, 35.1 nTPM)
- LYAR: (tissue enriched, 95.4 nTPM)
- LYLDT1: (tissue enriched, 49.9 nTPM)
- LYPD4: (tissue enriched, 99.5 nTPM)
- LYZL1: (tissue enriched, 48.7 nTPM)
- LYZL2 (lysozyme like 2): (tissue enriched, 68.4 nTPM)
- LYZL4: (tissue enriched, 49.5 nTPM)
- LYZL6: (tissue enriched, 44.0 nTPM)
- M1AP: (tissue enhanced, 6.0 nTPM)
- MAEL: (tissue enriched, 148.8 nTPM)
- MAGEA1: (tissue enriched, 4.4 nTPM)
- MAGEA10: (group enriched, 2.4 nTPM)
- MAGEA12: (tissue enriched, 2.7 nTPM)
- MAGEA2: (tissue enriched, 3.6 nTPM)
- MAGEA2B: (tissue enriched, 1.8 nTPM)
- MAGEA3: (tissue enriched, 7.6 nTPM)
- MAGEA4: (tissue enriched, 20.7 nTPM)
- MAGEA6: (tissue enriched, 7.0 nTPM)
- MAGEA9: (tissue enriched, 3.8 nTPM)
- MAGEA9B: (tissue enriched, 9.5 nTPM)
- MAGEB1 (MAGE family member B1): (tissue enriched, 14.4 nTPM)
- MAGEB10: (tissue enriched, 2.3 nTPM)
- MAGEB16: (tissue enriched, 3.0 nTPM)
- MAGEB17: (group enriched, 1.6 nTPM)
- MAGEB2: (tissue enriched, 27.2 nTPM)
- MAGEB3 (MAGE family member B3): (group enriched, 4.7 nTPM)
- MAGEB4: (group enriched, 8.3 nTPM)
- MAGEB6: (tissue enriched, 3.0 nTPM)
- MAGEC1: (tissue enriched, 7.1 nTPM)
- MAGEC2: (tissue enriched, 18.4 nTPM)
- MAJIN: (tissue enriched, 21.0 nTPM)
- MANSC4: (tissue enhanced, 1.3 nTPM)
- MARCHF10: (tissue enriched, 130.2 nTPM)
- MARCHF11: (tissue enriched, 78.6 nTPM)
- MATCAP2: (tissue enhanced, 20.8 nTPM)
- MBD3L1 (methyl-CpG binding domain protein 3 like 1): (tissue enriched, 25.7 nTPM)
- MC1R: (tissue enhanced, 29.6 nTPM)
- MCF2: (tissue enhanced, 14.0 nTPM)
- MCHR2: (group enriched, 1.4 nTPM)
- MCMDC2: (tissue enhanced, 11.2 nTPM)
- MDGA2: (group enriched, 3.5 nTPM)
- MDH1B: (tissue enhanced, 22.9 nTPM)
- MED12L (mediator complex subunit 12L): (tissue enhanced, 3.8 nTPM)
- MED26: (tissue enhanced, 34.0 nTPM)
- MEI1: (tissue enhanced, 36.6 nTPM)
- MEI4: (tissue enhanced, 3.2 nTPM)
- MEIG1: (group enriched, 9.5 nTPM)
- MEIKIN: (tissue enriched, 5.5 nTPM)
- MEIOB: (tissue enriched, 26.5 nTPM)
- MEIOC: (tissue enriched, 44.5 nTPM)
- MEIOSIN: (tissue enriched, 7.5 nTPM)
- MEX3B: (group enriched, 45.1 nTPM)
- MEX3C: (tissue enhanced, 110.5 nTPM)
- MEX3D: (tissue enriched, 73.9 nTPM)
- MFAP3L: (tissue enhanced, 42.4 nTPM)
- MFSD6L: (tissue enhanced, 23.6 nTPM)
- MGAT4C: (tissue enhanced, 4.4 nTPM)
- MGAT4D: (tissue enriched, 21.2 nTPM)
- MISFA: (tissue enriched, 476.4 nTPM)
- MLF1: (tissue enhanced, 340.3 nTPM)
- MLLT10: (tissue enhanced, 86.9 nTPM)
- MMEL1: (tissue enhanced, 23.8 nTPM)
- MMS22L: (tissue enhanced, 6.4 nTPM)
- MND1: (tissue enhanced, 14.8 nTPM)
- MNS1 (meiosis specific nuclear structural 1): (tissue enhanced, 45.0 nTPM)
- MOK: (tissue enhanced, 52.1 nTPM)
- MORC1: (tissue enriched, 14.9 nTPM)
- MORN2: (tissue enhanced, 170.3 nTPM)
- MORN3: (tissue enhanced, 4.3 nTPM)
- MORN5: (tissue enhanced, 78.2 nTPM)
- MOV10L1: (tissue enriched, 41.3 nTPM)
- MPC1L: (tissue enriched, 17.3 nTPM)
- MRGBP: (tissue enhanced, 46.0 nTPM)
- MRO: (tissue enhanced, 27.1 nTPM)
- MROH2A: (tissue enhanced, 1.6 nTPM)
- MROH2B: (tissue enriched, 28.2 nTPM)
- MROH5: (tissue enriched, 1.5 nTPM)
- MROH7: (tissue enriched, 50.7 nTPM)
- MROH8: (tissue enhanced, 17.4 nTPM)
- MROH9: (tissue enhanced, 1.5 nTPM)
- MS4A13: (tissue enriched, 3.3 nTPM)
- MS4A14: (tissue enriched, 69.3 nTPM)
- MS4A5: (tissue enriched, 41.5 nTPM)
- MS4A6E: (tissue enriched, 19.1 nTPM)
- MSANTD1: (tissue enhanced, 3.9 nTPM)
- MSANTD5: (tissue enriched, 2.4 nTPM)
- MSH4: (tissue enhanced, 4.0 nTPM)
- MSH5: (tissue enhanced, 11.3 nTPM)
- MTFR2: (tissue enhanced, 6.6 nTPM)
- MYBL1: (tissue enhanced, 11.0 nTPM)
- MYCBPAP: (tissue enriched, 61.7 nTPM)
- MYO1H: (tissue enhanced, 1.0 nTPM)
- MYO3A: (group enriched, 5.2 nTPM)
- NAA11: (group enriched, 5.8 nTPM)
- NAA80: (tissue enhanced, 59.4 nTPM)
- NAALAD2: (tissue enhanced, 13.3 nTPM)
- NACA2: (tissue enriched, 59.5 nTPM)
- NANOS2: (tissue enriched, 3.6 nTPM)
- NANOS3: (group enriched, 3.5 nTPM)
- NBPF3 (NBPF member 3): (tissue enriched, 9.1 nTPM)
- NBPF4: (tissue enhanced, 4.1 nTPM)
- NBPF6: (tissue enhanced, 2.5 nTPM)
- NCAPH: (group enriched, 33.1 nTPM)
- NDUFAF3: (tissue enhanced, 315.3 nTPM)
- NDUFAF7 (NADH:ubiquinone oxidoreductase complex assembly factor 7): (tissue enhanced, 36.2 nTPM)
- NECTIN3: (tissue enhanced, 51.0 nTPM)
- NEDD8-MDP1: (tissue enhanced, 1.1 nTPM)
- NEK10: (tissue enhanced, 33.0 nTPM)
- NEK2: (group enriched, 62.8 nTPM)
- NEK4: (tissue enhanced, 43.0 nTPM)
- NEK5: (tissue enhanced, 10.0 nTPM)
- NEUROG2: (tissue enhanced, 1.5 nTPM)
- NFILZ: (tissue enhanced, 1.5 nTPM)
- NFKBIB: (tissue enhanced, 72.2 nTPM)
- NKAPL: (tissue enhanced, 30.4 nTPM)
- NKX2-4: (tissue enhanced, 1.1 nTPM)
- NKX2-8: (group enriched, 5.1 nTPM)
- NKX6-1: (group enriched, 2.1 nTPM)
- NLRP4: (tissue enhanced, 6.6 nTPM)
- NLRP7: (tissue enriched, 3.7 nTPM)
- NME5: (tissue enhanced, 49.8 nTPM)
- NME8: (group enriched, 9.7 nTPM)
- NMUR2: (tissue enhanced, 1.5 nTPM)
- NOL4 (nucleolar protein 4): (tissue enhanced, 11.7 nTPM)
- NOXO1: (tissue enhanced, 4.6 nTPM)
- NOXRED1: (group enriched, 5.7 nTPM)
- NPAP1: (tissue enhanced, 2.8 nTPM)
- NPIPB15: (tissue enhanced, 45.1 nTPM)
- NPIPB6: (tissue enriched, 36.2 nTPM)
- NPIPB7: (tissue enriched, 27.2 nTPM)
- NPIPB8: (tissue enriched, 16.9 nTPM)
- NPIPB9: (tissue enhanced, 2.6 nTPM)
- NR0B1: (group enriched, 19.7 nTPM)
- NR6A1: (tissue enriched, 21.4 nTPM)
- NRIP3: (tissue enhanced, 40.5 nTPM)
- NSUN4: (tissue enriched, 80.0 nTPM)
- NSUN7: (tissue enhanced, 15.4 nTPM)
- NT5C1B: (tissue enriched, 33.8 nTPM)
- NT5C1B-RDH14: (tissue enriched, 15.4 nTPM)
- NT5DC4: (tissue enhanced, 2.4 nTPM)
- NUDT10: (tissue enhanced, 24.6 nTPM)
- NUDT11: (tissue enhanced, 33.8 nTPM)
- NUF2: (group enriched, 50.0 nTPM)
- NUP155: (tissue enriched, 66.2 nTPM)
- NUP210L: (tissue enriched, 24.8 nTPM)
- NUP214: (tissue enhanced, 119.1 nTPM)
- NUPR2: (tissue enriched, 332.0 nTPM)
- NUTM1: (tissue enriched, 18.9 nTPM)
- NUTM2B: (tissue enhanced, 2.4 nTPM)
- NUTM2F: (tissue enriched, 1.8 nTPM)
- NUTM2G: (tissue enhanced, 2.6 nTPM)
- NXF2: (tissue enhanced, 10.2 nTPM)
- NXF2B: (group enriched, 6.9 nTPM)
- NXF3 (nuclear RNA export factor 3): (tissue enhanced, 57.4 nTPM)
- OAZ3: (tissue enriched, 224.4 nTPM)
- OBP2B: (tissue enhanced, 9.4 nTPM)
- ODAD1: (group enriched, 21.1 nTPM)
- ODAD2: (tissue enhanced, 38.0 nTPM)
- ODAD3 (outer dynein arm docking complex subunit 3): (tissue enhanced, 10.3 nTPM)
- ODAD4 (outer dynein arm docking complex subunit 4): (group enriched, 22.5 nTPM)
- ODF1: (tissue enriched, 333.0 nTPM)
- ODF2: (tissue enriched, 292.3 nTPM)
- ODF4 (outer dense fiber of sperm tails 4): (tissue enriched, 12.3 nTPM)
- OIP5: (tissue enhanced, 19.5 nTPM)
- OLAH (oleoyl-ACP hydrolase): (tissue enhanced, 25.2 nTPM)
- OOEP: (tissue enriched, 13.3 nTPM)
- OOSP2: (tissue enriched, 16.8 nTPM)
- OPLAH: (tissue enhanced, 62.9 nTPM)
- OPN5: (tissue enriched, 2.4 nTPM)
- OPRL1: (group enriched, 6.0 nTPM)
- OPRM1: (tissue enhanced, 2.6 nTPM)
- OR10J1: (tissue enriched, 6.6 nTPM)
- OR14A2: (tissue enriched, 2.7 nTPM)
- OR1R1: (tissue enriched, 1.1 nTPM)
- OR2H1: (tissue enriched, 11.8 nTPM)
- OR2H2: (tissue enhanced, 2.3 nTPM)
- OR3A2: (tissue enhanced, 2.7 nTPM)
- OR4M2-OT1: (tissue enriched, 4.6 nTPM)
- OR4N2: (tissue enriched, 3.5 nTPM)
- OR4N4: (tissue enriched, 5.7 nTPM)
- OR4N4C: (tissue enriched, 2.3 nTPM)
- OR52D1: (tissue enriched, 1.1 nTPM)
- OR7D2: (tissue enhanced, 1.1 nTPM)
- OR7E24: (tissue enriched, 1.5 nTPM)
- OR8B2: (tissue enriched, 1.1 nTPM)
- OR8G5: (tissue enriched, 2.5 nTPM)
- ORC6 (origin recognition complex subunit 6): (tissue enhanced, 9.3 nTPM)
- OSCP1 (organic solute carrier partner 1): (tissue enhanced, 72.0 nTPM)
- OTOA: (group enriched, 3.8 nTPM)
- OTOP2: (group enriched, 4.7 nTPM)
- OTUB2 (OTU deubiquitinase, ubiquitin aldehyde binding 2): (group enriched, 13.2 nTPM)
- OTUD6A: (tissue enriched, 4.5 nTPM)
- OVCH1 (ovochymase 1): (tissue enhanced, 1.1 nTPM)
- OVOL1: (tissue enhanced, 33.8 nTPM)
- OVOL3: (tissue enriched, 3.6 nTPM)
- OXCT2: (tissue enriched, 69.6 nTPM)
- P2RX3: (tissue enhanced, 3.1 nTPM)
- P3R3URF: (tissue enriched, 133.6 nTPM)
- P3R3URF-PIK3R3: (tissue enriched, 20.1 nTPM)
- PABPC3: (tissue enriched, 34.4 nTPM)
- PACRG: (tissue enhanced, 23.4 nTPM)
- PAGE1: (tissue enriched, 17.0 nTPM)
- PAGE2: (tissue enriched, 28.3 nTPM)
- PAGE2B: (tissue enriched, 51.8 nTPM)
- PAGE3: (tissue enriched, 7.2 nTPM)
- PAGE5 (PAGE family member 5): (tissue enriched, 25.6 nTPM)
- PALS2: (tissue enhanced, 23.3 nTPM)
- PAOX: (tissue enhanced, 27.4 nTPM)
- PAPOLB: (tissue enriched, 27.9 nTPM)
- PAQR7: (tissue enhanced, 60.1 nTPM)
- PAQR9: (tissue enhanced, 11.2 nTPM)
- PARD6A: (tissue enhanced, 41.3 nTPM)
- PASD1: (tissue enriched, 15.0 nTPM)
- PBK: (group enriched, 65.7 nTPM)
- PBX4: (tissue enhanced, 3.5 nTPM)
- PCDHA9: (tissue enhanced, 1.3 nTPM)
- PCP2: (group enriched, 110.8 nTPM)
- PCSK4: (tissue enriched, 62.5 nTPM)
- PCYT1B: (tissue enhanced, 12.0 nTPM)
- PCYT2: (tissue enhanced, 248.9 nTPM)
- PDCL2: (tissue enriched, 61.8 nTPM)
- PDHA2: (tissue enriched, 56.2 nTPM)
- PDZD9: (tissue enriched, 10.4 nTPM)
- PEX11G: (tissue enhanced, 27.7 nTPM)
- PFKFB4: (tissue enhanced, 23.8 nTPM)
- PFN3: (tissue enriched, 24.0 nTPM)
- PFN4: (tissue enriched, 77.5 nTPM)
- PGBDF: (tissue enriched, 94.2 nTPM)
- PGK2: (tissue enriched, 186.8 nTPM)
- PHF24: (group enriched, 15.6 nTPM)
- PHF7 (PHD finger protein 7): (tissue enriched, 1149.0 nTPM)
- PHKG2: (tissue enriched, 123.9 nTPM)
- PHOSPHO1: (tissue enriched, 90.6 nTPM)
- PIAS2: (tissue enriched, 62.8 nTPM)
- PIERCE1: (tissue enhanced, 59.7 nTPM)
- PIH1D2: (tissue enriched, 62.1 nTPM)
- PIWIL1: (tissue enriched, 39.9 nTPM)
- PIWIL2: (tissue enriched, 26.9 nTPM)
- PJVK: (tissue enhanced, 37.1 nTPM)
- PKD2L2: (tissue enhanced, 7.6 nTPM)
- PKDREJ: (tissue enriched, 3.2 nTPM)
- PKMYT1: (tissue enhanced, 57.6 nTPM)
- PLAAT1: (group enriched, 77.8 nTPM)
- PLAAT5: (tissue enhanced, 51.6 nTPM)
- PLAC8L1: (tissue enriched, 5.7 nTPM)
- PLCH1: (tissue enhanced, 10.5 nTPM)
- PLCZ1: (tissue enriched, 39.9 nTPM)
- PLEKHG4: (tissue enhanced, 40.1 nTPM)
- PLK1: (tissue enhanced, 31.5 nTPM)
- PLK4: (group enriched, 21.2 nTPM)
- PLPPR5: (tissue enhanced, 1.9 nTPM)
- PLSCR2: (tissue enriched, 12.7 nTPM)
- PMFBP1: (tissue enhanced, 20.0 nTPM)
- PMS1: (tissue enhanced, 45.4 nTPM)
- PNLDC1: (tissue enhanced, 7.9 nTPM)
- PNMA3: (group enriched, 13.7 nTPM)
- PNMA5: (group enriched, 8.3 nTPM)
- PNMA6E: (tissue enhanced, 9.2 nTPM)
- POC1A: (tissue enhanced, 16.5 nTPM)
- POLN: (tissue enhanced, 1.8 nTPM)
- POLR2D: (tissue enhanced, 69.5 nTPM)
- POM121L12: (tissue enriched, 12.4 nTPM)
- POM121L2: (tissue enriched, 7.0 nTPM)
- POTEA: (tissue enriched, 1.1 nTPM)
- POTEB: (tissue enriched, 1.1 nTPM)
- POTEB2: (tissue enriched, 1.1 nTPM)
- POTEB3: (tissue enriched, 4.8 nTPM)
- POTEC: (tissue enriched, 1.8 nTPM)
- POTED (POTE ankyrin domain family member D): (tissue enriched, 2.8 nTPM)
- POTEF: (tissue enriched, 1.7 nTPM)
- POTEI: (group enriched, 3.1 nTPM)
- POTEM: (group enriched, 5.4 nTPM)
- POU2AF2: (tissue enhanced, 4.9 nTPM)
- POU4F2: (tissue enhanced, 1.0 nTPM)
- POU5F2: (tissue enhanced, 1.8 nTPM)
- PP2D1: (group enriched, 6.9 nTPM)
- PPEF1: (group enriched, 13.1 nTPM)
- PPIL6: (tissue enhanced, 17.5 nTPM)
- PPM1E: (group enriched, 6.2 nTPM)
- PPM1G: (tissue enhanced, 232.2 nTPM)
- PPM1J: (tissue enhanced, 66.1 nTPM)
- PPP1R2B: (tissue enriched, 20.5 nTPM)
- PPP1R2C: (tissue enriched, 76.2 nTPM)
- PPP1R35: (tissue enhanced, 50.6 nTPM)
- PPP1R36: (tissue enhanced, 34.7 nTPM)
- PPP1R42: (group enriched, 8.5 nTPM)
- PPP2R2B: (group enriched, 17.6 nTPM)
- PPP3R2: (tissue enriched, 76.0 nTPM)
- PPP4R3C: (tissue enriched, 1.8 nTPM)
- PPP4R4: (tissue enhanced, 7.5 nTPM)
- PRAME: (tissue enriched, 102.1 nTPM)
- PRC1 (protein regulator of cytokinesis 1): (tissue enhanced, 50.4 nTPM)
- PRDM9: (group enriched, 4.1 nTPM)
- PRH1: (group enriched, 56.4 nTPM)
- PRKACG: (tissue enriched, 23.0 nTPM)
- PRKAR2A: (tissue enhanced, 78.3 nTPM)
- PRM1: (tissue enriched, 15140.1 nTPM)
- PRM2: (tissue enriched, 11179.1 nTPM)
- PRM3: (tissue enriched, 80.6 nTPM)
- PRMT2IP: (tissue enhanced, 69.4 nTPM)
- PRND: (group enriched, 66.3 nTPM)
- PROCA1: (tissue enriched, 122.2 nTPM)
- PROK1: (tissue enhanced, 56.2 nTPM)
- PRPH: (tissue enhanced, 16.3 nTPM)
- PRPS1L1: (tissue enriched, 29.4 nTPM)
- PRR19: (tissue enriched, 20.4 nTPM)
- PRR20G: (tissue enriched, 9.0 nTPM)
